# male meiosis chromosome separation

Organism: Bos taurus
Source: Gene Ontology annotations
Aspect: biological process
Evidence codes: IBA biological aspect of ancestor; IEA electronic annotation

The process in which paired chromosomes are physically detached from each other during male meiosis.

Genes annotated directly (1):
- M1AP (meiosis 1 associated protein): involved in, IBA; IEA

Identifier: GO:0051308
Synonyms: chromosome separation during male meiosis; male meiosis chromosome resolution
Parent terms: is a male meiosis chromosome segregation; is a meiotic chromosome separation
